Gene set: histone H3K4 demethylase activity
Species: Homo sapiens
Database: Harmonizome dataset GO Molecular Function Annotations 2025
Link: http://amigo.geneontology.org/amigo/term/GO:0032453
Set type: molecular function
Association: gene-molecular function associations from curated gene annotations
Measurement: association by literature curation

Genes (8):
- KDM1B (lysine demethylase 1B)
- RIOX1 (ribosomal oxygenase 1)
- KDM5C (lysine demethylase 5C)
- RIOX2 (ribosomal oxygenase 2)
- KDM5A (lysine demethylase 5A)
- KDM1A (lysine demethylase 1A)
- KDM5D (lysine demethylase 5D)
- KDM5B (lysine demethylase 5B)
